Organism: Homo sapiens
Source: CellMarker 2.0
Tissue: Peripheral blood
Condition: normal

Marker genes (4):
- CD3D (CD3 delta subunit of T-cell receptor complex): experiment (PMID 35172892)
- CD3E (CD3 epsilon subunit of T-cell receptor complex): experiment (PMID 35172892)
- CD4 (CD4 molecule): experiment (PMID 35172892)
- FOXP3 (forkhead box P3): experiment (PMID 35172892)

Cell type: Regulatory CD4+ T cell, Peripheral blood
Papers: Integrating single-cell sequencing data with GWAS summary statistics reveals CD16+monocytes and memory CD8+T cells involved in severe COVID-19. Genome medicine 2022 (PMID 35172892)
